microRNA set: GO0047631 adp ribose diphosphatase activity
Species: Homo sapiens
Database: miEAA, miRWalk GO mature

microRNAs (5):
- hsa-let-7a-5p
- hsa-miR-34a-5p
- hsa-miR-423-3p
- hsa-miR-615-3p
- hsa-miR-877-3p
